# LHX8 (LIM homeobox 8)

Organism: Homo sapiens
Source: ChEA3 tissue library, brain
Content: genes co-expressed with the factor in samples of this tissue

Co-expressed genes (300):
RP11-468N14.11, AK3P4, RPL6P5, KIR2DL4, KLRF1, RP13-346H10.2, RANP7, RP11-235G24.2, RP11-434J24.2, HSPE1P13, LTV1P1, RP1-128O3.5, FAM106C, CAVIN4, RP11-483E23.9, NATD1, RP11-44N12.4, NFE2L3P1, RP11-586K12.13, RP11-345F18.1, GAPDHP62, DUTP7, NPM1P29, AC004899.3, RP11-454P7.3,
TFAP2E, RPL21P50, WDR35, OR5B17, ZNF91, TEX26, MAGED2, LPIN2, ARL14EPL, AC079355.1, RP11-453E17.4, RP11-391J13.1, RP11-667F9.1, RMI2, ACTBP6, KB-1592A4.16, JKAMP, IL12B, NKX2-1, FAM106A, LHX6, SLC50A1, RP11-449L13.2, AL022345.10, RP11-1021O19.2,
RP1-232L24.4, RP11-210H10__A.1, TBC1D10B, TBX5, RPL23AP60, COLQ, CTB-179I1.2, AKR1B1P1, RP11-90D4.4, APOBEC3H, C22orf42, AC104389.32, HMGB3P7, CYP4F12, KRT2, TPPP2, RP4-675G8.3, RP11-686D22.10, NFE2L3, RP11-493G17.4, RP3-425C14.6, RP11-235D19.2, MBD4, RP11-46A10.8, SFTA3,
SRPRA, FAM13C, CDC14B, AKR1B1P2, PCDH19, TYW1B, ZNF541, PIWIL1, AC007347.1, AC115115.4, PAX1, AF186192.5, LYG1, TACR3, NAA20, AGAP13P, TNFSF4, XXYAC-YM21GA2.1, MGAT4EP, CTD-3187F8.12, PLGLA, DLX2, EPHX4, ARHGEF7, ADGRF4,
FCRL6, NNAT, PARP8, ABRAXAS2, ANKRD46, LMOD2, CASQ2, TTLL5, IQCF3, RP11-748L13.7, TNFRSF13B, RP11-295P9.2, ADH1C, PLG, LIMD1, ANKRD30BP2, CTA-963H5.5, NT5CP1, RP1-303A1.1, TXNL4B, WDCP, MRPS31P2, RP11-767L7.1, CASP8AP2, UPK3B,
GTF2E1, ABC7-42391500H16.4, HSP90AA1, RBBP4P3, ZFP14, TRMT5, HMGB1P13, FANCG, RP11-468O2.1, OGA, DISP1, XAGE5, GSTA4, ISLR2, HAVCR1, RAF1, EFCAB13, ULK2, SETD5, SSBP2, APOF, EFCAB7, ZBP1, XXYAC-YRM2136_A.2, RP5-1021I20.4,
IL2RA, SLCO1B3, NUTF2, CYSLTR2, GOLGA8VP, PLEKHA5, TTC3, MYOM3, RP3-452M16.1, ST8SIA4, GADL1, RP11-507K13.6, DDX6P2, PHB1P12, PARP11, ITGA5, DNAI2, ZNF627, GFRA1, ABHD5, ANTXR1, AC016142.1, AC104981.1, AL133335.1, PCNX1,
LY9, AMD1P4, ACTR3C, CTD-2192J16.24, AC011380.8, SS18L1, CD180, CFC1B, PAAF1, HERC2P9, ZNF213, IARS2P1, CYP11A1, RP11-455G16.1, MRPS18AP1, CUL3, USP26, GTSF1, HERC2P4, KCTD9, WFDC2, TCF24, ZNF595, SUMO2P1, TUT7,
FDPSP7, RP5-1049G16.4, FOCAD, LRRC9, CLK1, ZNF574, SLC22A11, PPP6R2, RP3-469D22.1, GMCL2, AGAP12P, OR9A3P, FOXI3, GDAP2, DNASE1L3, ATP6V1G1P7, RP11-638L3.4, DNAH8, AC055733.1, SLC34A2, AC007163.1, AGAP10P, TNKS, HENMT1, CTD-2369P2.10,
PDC, DHX33, AC107982.4, AL137860.1, GATA1, RP11-247I13.6, NLRP11, MLKL, BZW2, GAL3ST4, MKRN1, PLCXD2, CLEC14A, DHX16, LINC00933, METTL9, AC109829.2, CYP2B7P, AC006466.5, C7orf25, SRD5A2, ZNF789, LINS1, RP5-892G5.2, CREBL2,
RCOR3, NUTM2G, AC066615.1, DUX4, RP11-536P16.5, PLA2G7, ZNF750, GCNT1P1, MAGED4B, AP004289.1, MTCYBP11, OR3A5P, PGBD4P8, MOB3A, APELA, TEX19, RP11-560L11.1, REXO1L8P, PRRG1, KRT18P44, RP11-629P16.1, EFCAB5, CFAP107, ENTREP3, TP53BP1,
CYP27C1, RP11-360O19.5, DLX1, OR6M1, NOL4, GZF1, RAP2CP1, GP2, REG4, DLG3, CDKL1, ZNF285CP, PAK5, VPS8, ATP6V0E1P1, CTB-180A7.8, CFHR3, YTHDF2, TUBBP6, AZIN1, RP11-74M13.4, VIPAS39, USF3, ZNF134, PPP4R3A
